# TAK-715

Organism: Homo sapiens
Source: DGIdb

Targets (25):
- MAPK11 (mitogen-activated protein kinase 11): inhibitor; GuideToPharmacology
- PRKD3 (protein kinase D3): DTC
- KDR (kinase insert domain receptor): DTC
- AHSA1 (activator of HSP90 ATPase activity 1): TTD
- IKBKB (inhibitor of nuclear factor kappa B kinase subunit beta): DTC
- MAPK8 (mitogen-activated protein kinase 8): DTC
- ALK (ALK receptor tyrosine kinase): DTC
- MAPK9 (mitogen-activated protein kinase 9): DTC
- PTK6 (protein tyrosine kinase 6): DTC
- CSNK1G3 (casein kinase 1 gamma 3): DTC
- CSNK1G1 (casein kinase 1 gamma 1): DTC
- MAP4K5 (mitogen-activated protein kinase kinase kinase kinase 5): DTC
- CSNK1D (casein kinase 1 delta): DTC
- CSNK1A1 (casein kinase 1 alpha 1): DTC
- ERBB4 (erb-b2 receptor tyrosine kinase 4): DTC
- CSNK1G2 (casein kinase 1 gamma 2): DTC
- FRK (fyn related Src family tyrosine kinase): DTC
- SLK (STE20 like kinase): DTC
- MINK1 (misshapen like kinase 1): DTC
- EGFR (epidermal growth factor receptor): DTC
- MAP4K4 (mitogen-activated protein kinase kinase kinase kinase 4): DTC
- FLT4 (fms related receptor tyrosine kinase 4): DTC
- PRKD2 (protein kinase D2): DTC
- MAP3K20 (mitogen-activated protein kinase kinase kinase 20): DTC
- MAPK14 (mitogen-activated protein kinase 14): inhibitor; ChEMBL, GuideToPharmacology
